ZNF385A (zinc finger protein 385A)
Homo sapiens, ChEA3 tissue library, lung

Content: genes co-expressed with the factor in samples of this tissue

Co-expressed genes (300):
GM2A, MAN2B1, IRF5, ITGB4, GRB2, IL1RN, ITGAX, CLEC10A, CSF1R, IL1A, TMEM127, LILRB4, CD300LB, CD86, MS4A14, SPI1, MAFB, SIRPA, RNF19B, ADRA2B, IL1B, FCGR2B, HCK, ITGAM, OSCAR,
ARL8A, CXCL5, ACOD1, CD68, SLC43A2, EMILIN2, CD300E, NLRP3, CLEC5A, SLC15A3, GAA, OR2B11, CD1D, HK3, MGAT1, RNASE6, PSAP, NFAM1, FPR3, CTSS, ADGRE2, LILRB2, CST3, CXCL16, HK2,
CTSZ, TICAM1, EREG, VPS37C, CD14, RNF130, ARRB2, CD83, IFNGR2, KDM6B, ICOSLG, TNIP1, LIPN, SDS, PILRA, RP11-12D5.3, SLAMF8, CFP, PRAM1, SECTM1, PLXNB2, MPEG1, CLEC4F, CYRIA, DENND4B,
RARA, PTAFR, KCNK13, OLR1, FGR, ADA2, LYN, TYMP, TREM2, WAS, RAB20, NCF2, FCGR2C, NECTIN1, CSTB, ZBTB7C, TNFAIP2, KRT8P42, TLR8, BCL2A1, SDC1, ATP6AP1, MAP2K1, SLC9A1, EHD4,
PLBD2, SERPINB11, FCN1, CD300LF, S100A14, NRROS, EHBP1L1, SYK, GRHL3, PCDH10, FCGR1CP, IVL, MCOLN1, MEFV, RELT, SIRPB1, LILRB3, MINK1, GRN, RPL23AP93, MBD6, SLC2A9, LY86, PFKL, TYROBP,
CYBB, CEBPB, HLA-DPB1, NCOR2, NFKBIA, SLC31A1, HLA-DRA, BMF, GNA15, LRRC25, ASTL, AC013444.1, MARCO, CREG1, RP11-959F10.6, FOXA1, C19orf38, CORO2A, NIPAL4, SPP1, LGALS2, C5AR1, SLC11A1, ATP6V0C, PIM3,
FRMD7, HLA-DQA2, SLC12A6, CAPG, RAPGEF1, SEMA3F, MOB3B, CXCL3, GJB2, SLC49A3, PIK3AP1, APOBR, CD74, GPR84, CYP2S1, EFHD2, ZC3H12A, CLEC4E, IL20, PRKACA, KRT78, CD300C, ZNF467, SLC26A11, LILRA3,
PIP, SLC7A7, RNF144B, GRINA, C1QA, FCGR1BP, IQSEC2, C1QC, CCRL2, AIF1, CLEC7A, CCL3L3, RNF44, ZFAND3, MMP9, CYP1A1, STAC3, COL8A2, TPP1, TCN2, THAP2, APOE, TLE3, IRF8, CD4,
ADAP2, TMEM88, NCF1C, ZMYND15, IFI30, APOC2, SIDT2, FBP1, SLC39A1, IER5, CCR1, SIGLEC1, LPCAT2, B4GALT1, CDK18, DOK3, LFNG, PRKCD, IL3RA, TREM1, ATP6V1B2, PPARD, OAS1, HLA-DQB1, S100A11,
UNC93B1, DUSP5, CD1C, HLA-DMB, PI4KB, ARHGEF10L, ALOX5, CDC42BPG, SIRPB2, CSTA, GUSB, AQP9, CTSD, AP5B1, FMNL1, RP11-559N14.6, CARD9, PLEKHM2, ARF3, MUC5AC, NOD2, TFEC, EPN3, LILRA6, SLC6A12,
ARL11, TNS4, LILRB1, CD1E, SLAMF9, HLA-DRB3, TRPM2, ADAMTSL4, APOC1, RRAGD, NAPSB, MS4A6E, NR4A3, SLC37A2, CSF2RB, TLR7, PPTC7, ZNF687, ARAP1, NFKB2, CCL18, UBALD2, DIAPH1, SDSL, CYP27A1,
RUFY4, DNAJC5B, TGFA, CGN, TMBIM1, FCGRT, PRSS36, TRAF1, PTPRO, SERPINB2, MARK2, PLBD1, CD209, CLEC4A, C3AR1, ITPRIP, ITPK1, MS4A4A, CRTC2, ATP13A2, HLA-DPA1, TNRC18, ASCC2, SERINC2, IQSEC1
